AF131217.1 (long independently transcribed non-coding RNA 3138)
Homo sapiens, LncTarD

Positively regulated targets (1):
- KLF4 (KLF transcription factor 4): Atherosclerosis, ceRNA(miR-128-3p), cancer progression(-);inflammatory response(-); PMID 30905197
